Cyclophosphamide
Mus musculus, miEAA, SM2miR mature

microRNAs (5):
mmu-miR-125b-5p, mmu-miR-155-5p, mmu-miR-34a-5p, mmu-miR-34b-5p, mmu-miR-34c-5p
